# proepicardium development

Organism: Rattus norvegicus
Source: Gene Ontology annotations
Aspect: biological process
Evidence codes: ISO sequence orthology

The progression of the proepicardium from its formation to the mature structure. The proepicardium is an outpouching of the septum transversum.

Genes annotated directly (2):
- Nkx2-5 (NK2 homeobox 5): acts upstream of or within, ISO
- Zfp36l1 (zinc finger protein 36, C3H type-like 1): acts upstream of or within, ISO

Shown not to apply (1):
- Tgfbr1 (transforming growth factor, beta receptor 1): involved in, ISO

Identifier: GO:0003342
Parent terms: is a mesenchyme development; part of septum transversum development
